Organism: Homo sapiens
Source: Enrichr library Jensen COMPARTMENTS
Set type: proteins located in a subcellular compartment
Resource: http://compartments.jensenlab.org/

Genes (12):
- APOB (apolipoprotein B)
- APOBR (apolipoprotein B receptor)
- APOC2 (apolipoprotein C2)
- APOE (apolipoprotein E)
- APOF (apolipoprotein F)
- APOM (apolipoprotein M)
- APOO (apolipoprotein O)
- LDLR (low density lipoprotein receptor)
- LSR (lipolysis stimulated lipoprotein receptor)
- PLA2G7 (phospholipase A2 group VII)
- SELENOS (selenoprotein S)
- SORL1 (sortilin related receptor 1)

Gene list: low-density lipoprotein particle
